microRNA set: mitochondrial matrix
Species: Mus musculus
Database: miEAA, miRPathDB GO Cellular component mature

microRNAs (5):
mmu-miR-5110 mmu-miR-697 mmu-miR-151-5p mmu-miR-1936 mmu-miR-3074-2-3p
